Organism: Homo sapiens
Source: DisGeNET, curated associations
Class: Finding

Associated genes (4):
- L1CAM (L1 cell adhesion molecule): score 0.30; CTD; 1 papers
- SOD1 (superoxide dismutase 1): score 0.30; CTD; 1 papers
- MSL3 (MSL complex subunit 3): score 0.30; CTD; 1 papers
- TTC19 (tetratricopeptide repeat domain 19): score 0.30; CTD; 1 papers

Disease: Gait, Hysterical
UMLS: C0427177
